# Ischemic Heart Disease

Organism: Homo sapiens
Source: Enrichr library PheWeb 2019
Set type: genes mapped to variants associated with a trait
Resource: http://pheweb.sph.umich.edu/

Genes (43):
AC007461.1 AC021218.2 AGBL1 AL096677.1 ANKRD11 C2CD2L C3orf38 CADM1 CCDC172 CELF4 CHL1 CNTNAP5 COQ8A CRIM1 CRYBA4 DPAGT1 DPP6 FAM181B FOXA2 FRG1 GPR139 GPR162 HINFP IRX2 KCNT2
NALF1 PABPC4L PCDH10 PCDH15 PDGFRA PIK3C3 PLXNC1 RFC3 RHEX RP11-65D24.2 SLITRK3 SOX3 SRSF6 STPG1 SYNPR TENM4 TTLL7 ZNF536
